Organism: Homo sapiens
Source: miEAA, miRTarBase mature

microRNAs (76):
hsa-miR-3198, hsa-miR-5589-5p, hsa-miR-6880-5p, hsa-miR-1289, hsa-miR-129-5p, hsa-miR-6747-3p, hsa-miR-4438, hsa-miR-656-5p, hsa-miR-6134, hsa-miR-4722-3p, hsa-miR-6823-5p, hsa-miR-4701-5p, hsa-miR-411-5p, hsa-miR-6852-5p, hsa-miR-4294, hsa-miR-23a-5p, hsa-miR-130b-5p, hsa-miR-1297, hsa-miR-4763-5p, hsa-miR-4769-3p, hsa-miR-6504-3p, hsa-miR-6778-3p, hsa-miR-30e-3p, hsa-miR-6817-5p, hsa-miR-5189-3p,
hsa-miR-4687-5p, hsa-miR-4308, hsa-miR-6727-3p, hsa-miR-4524b-3p, hsa-miR-520g-3p, hsa-miR-6878-3p, hsa-miR-6742-3p, hsa-miR-939-3p, hsa-miR-4292, hsa-miR-1343-3p, hsa-miR-186-3p, hsa-miR-7854-3p, hsa-miR-520h, hsa-miR-4465, hsa-miR-6783-3p, hsa-miR-5010-3p, hsa-miR-8055, hsa-miR-4794, hsa-miR-197-3p, hsa-miR-8062, hsa-miR-6744-3p, hsa-miR-4309, hsa-miR-7113-3p, hsa-miR-4757-5p, hsa-miR-30d-3p,
hsa-miR-6765-3p, hsa-miR-26a-5p, hsa-miR-4279, hsa-miR-23b-5p, hsa-miR-2113, hsa-miR-212-5p, hsa-miR-1304-5p, hsa-miR-30a-3p, hsa-miR-4735-5p, hsa-miR-335-5p, hsa-miR-4524a-3p, hsa-miR-6807-5p, hsa-miR-4727-5p, hsa-miR-26b-5p, hsa-miR-6513-3p, hsa-miR-4731-5p, hsa-miR-664a-5p, hsa-miR-6813-3p, hsa-miR-1976, hsa-miR-7151-3p, hsa-miR-1228-3p, hsa-miR-150-5p, hsa-miR-6832-5p, hsa-miR-6791-5p, hsa-miR-4775,
hsa-miR-590-3p

microRNA set: PNPLA3
